Compound: Talmapimod
Species: Homo sapiens
Database: DSigDB
Evidence: ChEMBL activity

Targets (1):
- MAPK14 (mitogen-activated protein kinase 14)
